ischemic colitis
Caenorhabditis elegans, Alliance of Genome Resources disease annotations

A colitis caused_by inadequate blood supply to the colon.

Identifier: DOID:0060181
Parent terms: is a colitis; is a vascular disease
Evidence codes: IEA electronic annotation

Associated genes (2):
- srp-2 (Serpin domain-containing protein): implicated via orthology, IEA based on SERPINE1 (Hsa)
- srp-8 (Serpin domain-containing protein): implicated via orthology, IEA based on SERPINE1 (Hsa)
